Organism: Sus scrofa
Source: Gene Ontology annotations
Aspect: biological process
Evidence codes: ISS sequence or structural similarity

Genes annotated directly (1):
- MT3 (metallothionein 3): involved in, ISS

GO term: negative regulation of oxidoreductase activity
Any process that stops or reduces the rate of oxidoreductase activity, the catalysis of an oxidation-reduction (redox) reaction, a reversible chemical reaction in which the oxidation state of an atom or atoms within a molecule is altered.
Identifier: GO:0051354
Synonyms: down regulation of oxidoreductase activity; down-regulation of oxidoreductase activity; downregulation of oxidoreductase activity; oxidoreductase inhibitor
Parent terms: is a negative regulation of catalytic activity; is a regulation of oxidoreductase activity
